ML208 Analog
Homo sapiens, Probes & Drugs

Targets (5):
- CTDSP1 (CTD small phosphatase 1): biochemical pActivity 5.09
- NPC1 (NPC intracellular cholesterol transporter 1): biochemical pActivity 5.7
- RAB9A (RAB9A, member RAS oncogene family): biochemical pActivity 5.9
- TDP1 (tyrosyl-DNA phosphodiesterase 1): biochemical pActivity 4.25
- RXFP1 (relaxin family peptide receptor 1): biochemical pActivity 5.2
